digestion
Mus musculus, Gene Ontology annotations

The whole of the physical, chemical, and biochemical processes carried out by multicellular organisms to break down ingested nutrients into components that may be easily absorbed and directed into metabolism.

Identifier: GO:0007586
Parent terms: is a multicellular organismal process
Child terms with annotated genes: digestive system process (86); lipid digestion (13)
Aspect: biological process
Evidence codes: IBA biological aspect of ancestor; IEA electronic annotation; IMP mutant phenotype; ISO sequence orthology; TAS traceable author statement

Genes annotated directly (5):
- Akr1d1 (aldo-keto reductase family 1, member D1): involved in, IEA; ISO
- Cck (cholecystokinin): involved in, IEA; IBA
- Cyp39a1 (cytochrome P450, family 39, subfamily a, polypeptide 1): involved in, TAS PMID:10748047; IEA
- Dao (D-amino acid oxidase): involved in, IMP PMID:6147398
- Cyp7b1 (cytochrome P450, family 7, subfamily b, polypeptide 1): involved in, TAS PMID:10748047

Genes annotated directly: involved in, IEA (5):
Clps, Clpsl2, Lrcol1, Ucn2, Ucn3

Further genes annotated to more specific terms (89):
Abcg5, Abcg8, Aco1, Ahr, Aqp1, Aqp5, Arnt, Arx, Asah2, Cckar, Cckbr, Cd36, Cel, Chrm1, Chrm3, Chrm5, Comt, Copa, Cracd, Crhr2, Ddi2, Enpp7, Ezr, F11r, Fabp1,
Fabp2, Folh1, Gcnt3, Ghrl, Gpr39, Heph, Hrh2, Hspb1, Htr4, Il10ra, Il17a, Inava, Ireb2, Kcnma1, Kcnn4, Kcnq1, Ldlr, Lep, Lima1, Lipa, Mdk, Mogat2, Muc13, Muc2, Muc4,
Neurog1, Nkx2-3, Nmu, Nod2, Npc1, Npc1l1, Nppc, Npr2, Pbld1, Pbld2, Pls1, Pnlip, Rbp4, Scarb1, Slc26a6, Slc26a7, Slc35g1, Slc4a9, Slc52a3, Slc5a1, Slc9a4, Slco1a5, Snx10, Sox9, Strap,
Tff1, Tff2, Tff3, Tifab, Tjp2, Tlr4, Tlr9, Tmem237, Trpc1, Ugcg, Vdr, Vil1, Vsig1, Zfp830
